Organism: Homo sapiens
Source: GTRD 20.06 (part 3 of 6)
Method: at least one ChIP-seq meta-cluster of the factor in the promoter, -1000 to +100 bp from the transcription start site

Bound genes, continued:
EPC2, PGS1, MAP3K20, ARL14EPP1, MIR597, ENSG00000217801, CYRIB, APCDD1, CBX4, C5orf24, ASNS, GABRR1, MOB1B, LRRC34, AC013553.4, BFAR, AATF, RNU6-608P, LAP3, KCTD20, SMARCC1, MST1R, LOC107987282, ZNF385A, KIF27,
FUT4, ENSG00000223398, SAP130, TAB1, EIF2AK3-DT, ENSG00000257545, DCST2, ADAR, SSR4P1, WWC2-AS1, ENSG00000227589, TMEM218, DSP-AS1, AC018521.2, F8, AC025265.2, SHMT1, EIF2B1, LYSMD1, CLTCL1, RBSN, GPATCH1, LBX1-AS1, RNASE11, CTSA,
PRKCB, ALB, ENSG00000249808, SEPTIN7P13, RSPH1, TAP1, RPL6, LHFPL6, SCARNA5, ENSG00000227008, GNPTAB, ELOCP31, BAP1, RIT1, SRSF9, COL4A6, NUDCD2, UBE2B, FKBP14, TAF6, AC092138.1, AC064801.1, ENSG00000278988, CNGB1, CEP95,
RBPJ, SLC23A1, ATP5F1B, BRF2, EID2, HSPB1, GRPEL1, IDH3A, ENSG00000243243, HEXA-AS1, PPIEL, UQCC6, KHDRBS3, IKZF4, IRF1, ENSG00000259755, HNRNPR, LINC02160, DPP8, DAZAP2, AC004160.1, AC004771.3, LUC7L3, OR10A4, CNN2,
LYPD6B, SMIM14-DT, OGFOD2, RN7SKP104, MIATNB, UGDH, TIMM21, SOWAHD, LINC01291, NTF3, AC009163.1, ENSG00000271361, NCAPG2, ABCB10, GSDME, ENSG00000228616, CLEC2B, CEP290, MS4A1, ENSG00000225678, AMANZI, SLC35D2, CMTM7, ENSG00000205622, ENSG00000279926,
CDK5RAP1, WASHC2C, UBE2N, DMKN, KLHL24, IPO9-AS1, AC027682.6, VASN, ECM1, RNU6-136P, AL138690.1, MDC1, ENSG00000180385, RNU6-8, RANBP1, BRICD5, CAMSAP1, TENM4, LEO1, RPL4, ENSG00000270177, ENSG00000282024, C2orf15, AL031118.1, ARRDC5,
MIR4522, RPL7AP44, ADAMTSL4, PALS1, LINC01011, WDR73, AC022613.2, DNAJC11, SNHG15, AC004803.1, RND2, ERVW-1, RNVU1-26, TBX15, PPP2R2B, FAM174C, IFT52, ENSG00000230695, HSF2, RAD51AP2, MIOS, MAP1B, RPL12P5, CPN2, STAB2,
SHROOM4, TMEM191C, RXRB, IGLVI-70, ENSG00000267751, DAB1, RNF185, AKR1E2, CASC3, DNAAF2, ATG10, ZDHHC4, ENSG00000249135, ENSG00000268364, KATNBL1, CDK5RAP3, PALM2AKAP2, SNORA41B, AC011939.2, IGSF3, ENSG00000234076, FMO4, MARVELD1, CD9, VAMP8,
YJU2B, BUD13, CPNE5, TLE6, TARS1, AC010980.1, RNU7-21P, NABP2, PPOX, MYOCOS, DNPEP, NSG2, PRKCE, TOMM20, NKILA, ENSG00000233590, ZNF544, AP001469.3, CYP20A1, RN7SL3, SMPD1, RHCE, AL512506.1, TXNDC11, MSI2,
MYEOV, RBAK-RBAKDN, ANXA2R-AS1, AC090503.1, MIR23A, HACD1, ESYT2, CPAMD8, ENSG00000279257, TUBA8, ENSG00000235312, RIC8A, IMMP1L, AL590787.1, ANKMY2, SLC4A3, LINC01730, FCHO1, MRPS35, ENSG00000236500, TBC1D10A, SIGLEC10, AP001269.4, PGAM1P5, LAMB1,
ENSG00000228350, PAICS, CC2D2B, ENGASE, TSPAN14, AC006111.3, KIAA1549, SKIC8, HIGD1A, BHLHE40, METTL1, ADGRL1, B4GAT1, P3H3, CTNNAL1, LINC02615, SLC4A7, EI24, AC005154.4, SRSF2, ENSG00000253549, SNORD115-46, ZC3H18, UFSP2, DYNC1LI1,
NT5C, UBB, AL512598.1, CASC18, AC097359.3, ENSG00000223605, SRPRA, DQX1, ENSG00000223797, AKR1C6P, GRK4, LOC100419851, OR5AU1, ARL6IP6, LINC02166, EGFL7, FRG1BP, CFAP57, ENSG00000231470, BTBD9, RPS6KB2, MRPL46, PAAF1, ENSG00000230953, ITLN1,
CENPH, CUL9, PMS2P12, RBM25, TSHZ2, ADA2, TRAF3IP2-AS1, MTCYBP18, TAF7, DBI, ENSG00000283352, POGK, HINT2, AFF4-DT, MAVS, RXYLT1, PSPC1, RPL31P43, ENSG00000279799, AC134312.6, MAPRE2, AC009560.1, AC008115.1, NUBPL, COMTD1,
AC092941.1, IFT46, RPL36A-HNRNPH2, GNB4, SLC25A39, ENSG00000223635, SEC61G-DT, SETDB1, ENSG00000277640, SEC23IP, SELENOO, LSM8, SP6, TRAPPC5, IRAG1, EIPR1, ENSG00000213046, KCTD6, RASD2, ENSG00000274006, RPS15AP31, IGFBP6, TDO2, FOXRED1, LINC02582,
TMEM240, AC018410.2, AGO4, HAUS8, CDK1, ZNF747, DDX24, GGA2, ENSG00000205464, IFT74-AS1, ENSG00000223565, ZSCAN2, SDAD1, SNHG4, KLHL32, RPE, AC020891.1, ENSG00000168852, ENSG00000274259, ENSG00000237775, ENSG00000276868, ENSG00000242246, NECTIN2, RDH11, OTULIN-DT,
AL391262.1, STX18-AS1, ENSG00000254483, ABHD14A-ACY1, GNB2, UPB1, SOS2, RAB21, SFMBT1, FRMD5, ENSG00000273961, MIR4432HG, VPS37D, TMEM164, P3R3URF-PIK3R3, MORF4L1P4, SETX, ENSG00000269590, POLA1, C1QTNF7, PCIF1, ENSG00000226515, MBTPS1, AC073316.1, PPP1R3B,
TBK1, ENSG00000228450, MORF4L1, TAOK3, TGIF1, C11orf24, ZBTB49, RNA5SP85, ENSG00000260018, CCR4, POLR1A, TMF1, TMEM91, PPP1R14B, DHFR2, ARVCF, PITPNB, ASTE1, BTNL12P, ZNF85, LINC01665, SF3B5, SPHK2, AC068473.5, EFHD1,
LOC105377043, PEX11B, INO80B, ENSG00000270673, TC2N, ASTL, HERC2, TXNRD2, LOC101928392, ELP1, MPV17L, MTND2P27, TMEM52, LINC01873, ENSG00000280189, RNU6-219P, ENSG00000257052, LZTS3, LOC105372747, AC007849.1, CRIPTO, ENSG00000254348, ENSG00000256591, ENSG00000224702, KCTD10,
SMARCAD1, MTRR, SPNS1, MTND1P33, AL133346.1, VN2R9P, BEND6, PIGA, DUSP14, DLGAP1-AS4, DNAJC19, ENSG00000224671, AC013726.1, AL592166.1, CPSF1, DMC1, PRADC1, TXLNB, DOK7, ABCA8, SDHA, RNA5SP127, LDB1, STIM2-AS1, ZNF143-AS1,
AC008608.2, AVPI1, PFKFB3-AS1, INPP4B, ENSG00000264772, TCF3, ZNF702P, CATSPER1, JUND, ENSG00000234816, RPS15AP17, PML, RAB7A, FUCA1, LINC01446, AP001596.2, SUCLG2-DT, R3HCC1L, PRR11, CCNE1, RPL23AP79, ZSCAN25, ZNF91, ENSG00000227682, MIEN1,
FITM2, PSMC5, RDX, LOC102724849, ENSG00000239659, SHARPIN, PAQR9-AS1, MIR7151, ERVK3-1, MT-TR, WDR38, AL139241.1, TSR2, AC108449.1, CYP3A5, AL135999.3, SCTR-AS1, NR2C2, ARV1, HMCES, FDFT1, NFKBIL1, CHERP, GTF2B, AKR1A1,
R3HDM1, FANCE, AP001178.1, LINC01623, ZC3H3, CCDC141, HOXA11-AS, MXD1, KANSL2, GK5, TAS2R1, ENSG00000237205, UBTF, SCN4B, AC025244.1, MICOS10-DT, ENSG00000186448, DYSF, MRPL14, CASKIN2, RHOT1, ENSG00000181222, MUS81, OR4X2, UBE2V2,
ENSG00000224505, DRAP1, ENSG00000256155, RNU6-486P, ENSG00000258628, ELAVL1, ENSG00000171714, AC008877.1, ATP5F1AP4, NDUFAF5, CAMKK1, ERICH5, POLR2L, NEXN, ZNF582-DT, H4C3, PBRM1, NUP85, OST4, ANKRD1, ORC3, NBPF12, AC012363.1, HPX, IRAK1,
AL589935.1, GGH, TUBGCP2, SHQ1, AC133550.3, GNAI2, GGCT, ZBTB11, TMEM14B, ITGB1, PANK1-AS1, WFS1, DENND1A, C11orf21, LOC124902727, SEL1L2, AP4E1, ENSG00000276141, LOC644335, PPIAP64, ENSG00000267533, CRTAP, HSD17B11, ATPAF1, FABP5P5,
EIF5A2, BRD8, FOXN3-AS2, ZNF277-AS1, CSGALNACT2-DT, ACLY, UFD1, AC090826.2, MIR5582, MECR, NYX, LINC02583, SMYD3, MIA2-AS1, GPT2, ODC1, ARHGEF9, PMEL, UQCC5, SEL1L3, CDC23, IL17RD, TMEM70, PPT2-EGFL8, ABLIM2,
LINC01116, AC022784.6, ZFP69B, GLRX2, CSE1L, RNU6-1138P, ATOSB, AIG1, HDAC6, TEDC1, ENSG00000266997, ARHGEF26, TRAPPC13, PALD1, STMND1, SERPINB8, ZNF585A, HEMK2, TNFRSF21, ENSG00000224043, NPTXR, ENSG00000269667, NR1I2, LDLRAP1, IL16,
SCAANT1, MTCP1, EMC2, CEP164, ENSG00000267477, AGPAT4, PPAT, HIF1A, USP31, THAP12, USP34-DT, SHROOM3, PCM1, ENSG00000251445, CADPS, NPLOC4, ENSG00000228903, ADK, CDKN2C, METTL8, EREG, HDAC1, AP001363.2, ENSG00000233717, NTRK1,
AP000893.2, NFYC, PURA, ENSG00000180071, ARHGEF38, RASGRP1, VPS52, GIPC1, ECI2-DT, CACNA2D1, FAM89A, ENSG00000199831, SLC22A31, OR5D17P, FIZ1, ENSG00000226523, RN7SL342P, ACER3, FOXP4-AS1, LINC03065, NAP1L1, ACAT1, PCDHA12, VPS26C, YLPM1,
COLGALT1, PSMA7, CHAF1A, PLEKHH1, LRCH3, MIR574, ENSA, ATP6V1E1, NUS1, RPS28, TAF1B, MORN2, PSME4, KMT2B, USP3, MSANTD2, ENSG00000230142, SLC18A1, LINC00670, HSP90AB1, MITD1, NSUN2, FHIT, H2BC14, SYTL2,
AC034238.2, RTRAF, RNU4-88P, OTX1, NCK1-DT, GUSBP2, FRG1-DT, PINK1, ENSG00000269038, KCNH2, FAM86JP, ARHGEF39, TEAD3, C8orf76, ENSG00000241815, NKD2, RWDD3-DT, RNU6-780P, PHYH, RNU6-47P, PPP2R5E, RECK, RCN3, TRAV36DV7, SLC7A6OS,
ENSG00000219549, EXOSC8, RN7SL383P, MORN5, MICAL1, TCF23, HERC6, PARD3, ENSG00000266959, TBP, CKMT2-AS1, CELF2, ENSG00000257252, RPS24, PAX6, AC087388.1, PRUNE2, AC013480.1, MAX, NFYB, RNF44, ELOVL2-AS1, COMMD10, ENSG00000255471, COX10-DT,
ENSG00000250482, SYNGR4, CDK2AP2, AC007993.2, LINC01514, ENSG00000254554, NUP37, AZI2, EHD2, GABRE, ENSG00000233509, DCTN5, AC108704.1, FAM124A, MINDY2, RNF187, SIX5, CEMIP, ISG20L2, MELTF, PHLDA3, RPS3AP53, BNIP3, TMEM156, ENSG00000177447,
THBS3, RN7SL178P, ENSG00000267852, RPS6, SH2D5, ROBO2, ACOT2, ENSG00000229715, DMGDH, DDX11, AC022306.2, ARSK, DEFB129, CSTPP1, BIRC7, LINC00254, TRADD, RN7SKP199, KDM7A-DT, NIT1, CACYBP, ENSG00000260984, NTM-AS2, ANG, TRAPPC4,
RIMOC1, RNU6-635P, SLC3A2, PDE9A-AS1, LINC00710, MVD, PHRF1, TFF1, RAD21L1, ENSG00000200890, LINC02652, CGREF1, STK24, ACACA, NMD3, ENSG00000259863, TET3, MARCHF11, ARHGEF16, BNC2-AS1, MIR498, S100A6, PDCD6, DDB1, CCDC136,
AC092132.1, RPSAP31, TANGO2, AC008759.3, ESRP2, PACRG, FIG4, ENSG00000280060, HSH2D, MYBL1, MS4A19P, IFNAR2-IL10RB, MORN1, SDHC, VKORC1, ENSG00000224490, ENSG00000277602, SPACA9, LYRM4, TNKS, ENSG00000254819, CDC25B, TMUB2, NSUN3, AC117522.2,
AC012676.3, PRKAB2, CDC25C, TSLP, HS1BP3, PSMD11, ZNF207, AC245052.1, ENSG00000265698, ENSG00000236596, AC026471.1, TRAPPC10, LOC100131736, OSBPL1A, AP001453.1, ENSG00000244627, CA2, OVOL2, NUPR1, STAG3, ENSG00000224460, AGK, LINC02503, SNRPB, STAT1,
PTER, ESRP1, LINC00881, DOCK7, PATL2, PDE4B, LOC100131557, AL136038.2, AUNIP, SDHAF1, CIR1P2, DRC10, ENSG00000228485, PA2G4, MIR145, PAXBP1, TOR2A, MDH2, MDM4, BMP8B, ENSG00000253102, OSTC, LIAS, ENSG00000215447, HGF,
SMOC1, TRAPPC9, SOSTDC1, AC144450.1, TIMM8A, RBP5, RNGTT, AC068722.2, AC113347.4, ENSG00000242314, MIR27A, ENSG00000272562, LORICRIN, MARCHF10, OSBPL9, ILF3-DT, WDCP, LINC02487, AC011498.1, CBL, ENSG00000226652, ENSG00000249727, PCMTD1, SHANK2, ZNF141,
ENSG00000279504, WDR35, AP000911.1, ENSG00000230091, SPOP, RFFL, PXK, IFT81, PTOV1-AS1, USP29, ATP10B, PDCD5, IGSF21, LOC124903372, ENSG00000259054, MED15, ZFP62, SNAP91, HMGN3, AC243773.1, VTRNA1-3, VPS33A, CAMKMT, ERBB2, TRIOBP,
POLG, MTFP1, LINC01833, FEZ2, ELMO2, EOLA1, AHCYL1, ENSG00000253133, ARNT2, PHACTR1, LRFN2, MIR1537, RNU6-29P, RNF166, ZNF232, Vault-3, SLC25A28, DIPK2A, EIF4E2, SLTM, BRAF, STAG1, PFAS, ATP13A5, RCHY1,
SMIM10L2A, TPRA1, ERAP2, SNORA81, KDM2A, FBXO38, RNF13, RNU7-154P, LDC1P, UNC45A, RBBP8, RAB4A-AS1, AC113355.1, RPS10P10, ERLIN2, CTTNBP2NL, OR4C48P, PPM1D, MRPS31P1, ENSG00000203307, NCAPH, PPP1CA, PCNX4, LYPLA1, EXOSC6,
PGGT1B, ENSG00000234644, ANTKMT, RASSF5, BACE2, AC105275.2, Telomerase-vert, AC113398.2, ACVR1B, ENSG00000278752, CXCR3, RFX2, GRIA4, ENSG00000280420, GSN, SLC52A2, XPO6, FH, MTND3P19, ZNF613, PTGER3, DNAJC3-DT, LZIC, CP, LINC02243,
MT-RNR2, RAB34, SSX2IP, SLC71A2, LOC124900394, CHRM3-AS2, FOXN3, TMEM254, TESMIN, LOC124900460, SMIM10L1, LINC02950, METTL9, COBL, NAXE, AC009133.2, ENSG00000275071, INTS6-AS1, IGFBP2, UPRT, SNX11, AIP, RNF213-AS1, GANAB, SLC25A44,
OGT, GGA1, MRPL20, GTF2A1-AS1, PXMP4, TBC1D8B, STK3, FDXACB1, COL6A2, FAM86GP, ZNF460-AS1, ZSCAN23, PPP3CC, KIF20A, ZNF775, ENSG00000254668, RNF121, SLC5A6, RAB5B, SLC12A2, RN7SL371P, ENSG00000248780, OSGEP, LOC107985380, MIR577,
RILP, FAM178B, NUDT13, ENSG00000235137, DOCK6, TGIF2, Y_RNA, TMEM238, MIR3180-5, RPRD1A, ENSG00000240800, CMAS, NUDT4, PAN2, SEH1L, AL158817.1, LINC02532, DNAJC17, NPVF, MAN1B1-DT, COMMD4, SLC25A3, ZFAND5, ENSG00000260778, FAUP4,
METRN, ACSF2, DENND4A, NEK7, ENSG00000280376, ZNF438, FAM53A, ENSG00000236307, MAMSTR, C4orf33, MRPS5, AAMDC, ZNF518B, MIGA1, DHX16, TAF13, VWA2, PFN1, KCNK1, TRIM7, RNA5SP18, RPS29P10, PANK2, ARHGAP29, PEX12,
TWNK, ABRACL, AP005436.2, RNASEK-C17orf49, AC116036.2, PITPNA-AS1, DUSP11, RSRP1, KIRREL2, PIK3CB, COL4A5, DDX43, VGF, AKR1C1, USP6NL, H4C1, PSIP1, AL591848.4, ARHGEF26-AS1, ENSG00000236269, CCL4L2, TM4SF19-AS1, DMXL2, NAA16, ETV7,
ENSG00000273345, ST8SIA5, ANLN, SLCO4A1, ENSG00000260443, AL627171.1, SLCO5A1, ENSG00000234784, CHTF8, AC026719.1, LOC101927468, CENPBD1P, COX5B, RBM48, MTMR3, CFAP73, H4C12, ENSG00000214322, ENSG00000273341, AGGF1, MTCO3P12, AIDA, LINC02724, DDX60L, RCN2,
LINC00869, TUBGCP5, TRABD-AS1, AC132872.1, PKP4, ENSG00000273257, SYNGR2, ENSG00000274167, ECHDC2, SPECC1L-ADORA2A, ENSG00000258531, OR6S1, CRX, ENSG00000258091, RNA5SP413, CDC7, CTSC, SPINT1-AS1, AC008438.2, GOLIM4, ENSG00000255054, LINC01206, NR3C1, ENSG00000228262, OTOA,
LIPT1, NUP42, LINC01095, ZNF248, LINC00539, ZNF461, GDPD5, LOC107985535, MIR216A, ZFTRAF1, CAAP1, NYAP1, KRTAP9-9, ID2, HCFC2, RNU6-1013P, CRYAB, MIR3678, AL021920.1, MALT1-AS1, SPINK4, EFCAB6, LINC02753, KIF13A, PDCD6IP,
DDI1, DCAF7, RPS13P8, FAM111B, ALG1L9P, LINC01920, ENSG00000257624, FZD7, ENSG00000227011, SGK2, KRCC1, RNU1-1, COMMD1, INTS2, AC013652.2, LINC01414, FBXO21, ENSG00000274471, RN7SL635P, LOC124900207, OGFR, P2RX4, CHMP1B, PREX1, BX255925.1,
CYFIP2, CNTN4, RN7SKP3, LINC02286, SNTB2, RNU6-366P, SPATA20, ZNF784, AC120498.9, IST1, AC012506.1, RNU6-651P, UGT8, TTI1, ENSG00000258017, TMEM72-AS1, CPSF2, PGBD2, RAB6C-AS1, OR52A1, ABCC5, ENSG00000259347, MED18, GTF2I, RTKN2,
ENSG00000263312, ENSG00000250049, TAF1A-AS1, UBE2J2, AGAP5, STT3A-AS1, JPT2, METTL26, MGAT4EP, ENSG00000272822, GNA15-DT, TOP1, ENSG00000241947, DRC8, ENSG00000277496, AL031714.1, ENSG00000261226, LCE6A, FGFRL1, MCFD2, TWSG1-DT, ARID5A, TCP1P3, IAH1, ENSG00000247735,
SGSM3, AC015813.4, GPC1, CENATAC, ENSG00000269107, GNB5, ENSG00000266906, MRPL41, ANAPC1, POU2F3, CATSPERG, AL031665.2, AL163953.1, VPS13B, RHPN1-AS1, ENSG00000213355, PIWIL1, RANBP3, RNU6-784P, GVQW3, ENSG00000220483, ENSG00000251334, TARDBP, ENSG00000249345, QSOX2,
ENSG00000256643, CEP350, ENSG00000266561, GTF2IP12, AP1S1, ATP6V0E2-AS1, CEP128, ENSG00000237042, ENSG00000283549, FABP3, TRIM59, CD99, MRPS17, ISG15, CRLS1, SACK1A, MLXIP, RALBP1, STEAP1, HOOK3, ANAPC11, CDK11B, ENSG00000237298, MIR3976, STX18,
ENSG00000166104, RSPH14, ENSG00000259053, AP4B1, AIFM2, AC095057.3, IQCN, ENSG00000282682, USPL1, ENSG00000240535, EEIG2, GCA, DCP2, EGOT, NRP1, ATG5, SCG5, AC119800.1, ANO4, RNF20, SEC63, CMIP, ADGRF5P1, SIGMAR1, LOC105370670,
PDCD11, DLGAP2, UQCC3, AC090116.1, FOLH1, AC009063.1, ENSG00000262879, IFI44L, A2M, GTF3C1, UBIAD1, LINC02410, IGHMBP2, LYRM4-AS1, HVCN1, MIR4703, CREB3L4, PRPF19, CCDC97, LINC00487, MCM9, TMED9, ARHGEF4, EMD, MPLKIP,
OBSCN-AS1, ENSG00000280168, ZNF606-AS1, ENSG00000232457, NEO1, MB, ALPK2-AS1, SMDT1, ZNF436, ENSG00000280440, HDHD5-AS1, USP16, ABCA15P, ARL2, IL21R, VRK1, AC084125.1, PEX26, ENSG00000269130, ABCG2, ENSG00000268643, RNU6-632P, RREB1, SF3B2, METTL15,
ENSG00000279221, TRPM2, KLKB1, AC006946.3, ENSG00000227711, CATSPER4, CEROX1, FKBP4, PIP4K2A, SAMHD1, ACAD10, AC134349.1, EEF1AKMT1, SIGLECL1, SORD2P, PIGX, ENSG00000235352, AC108673.2, MEIS2, HDAC8, SS18, RNF168, SLC29A1, MIR1538, ZNF678,
SPATS2L, LIG1, CEP20, KDSR-DT, LINC02491, C5AR1, HES1, ENSG00000244649, WDR5B, PAQR3, NT5C3A, ZBTB44, NARS2, EMSY-DT, DEPP1, LRRC45, ENSG00000251521, HPCA, ACOT9, ENSG00000176998, HFE, CDK15, AC016831.1, CAPN2, AC027801.1,
AC027702.1, DAGLB, RNU6-478P, CD226, STOX2, RAD54L, RPH3AL, AC003092.1, RFC1, RAB27A, CDKN2D, AL080316.1, AC008149.1, CSTF1, RIN1, AC002511.1, GLUD1P3, S100PBP, DVL1, ENSG00000227775, ENSG00000248547, LINC03048, PLEKHJ1, MYO5A, HAGHL,
CNOT6L, FMO5, SYBU, POFUT3, MAP3K12, DBF4B, STK4-DT, AC010976.1, STAU2, ENSG00000282508, HDAC4-AS1, UGT1A6, ENSG00000248924, RNU1-72P, DPF2, EIF3M, PCED1A, TAF1L, AC004597.1, SNORD114-18, GCFC2, SLC25A36, OPALIN, ENSG00000273154, SIRT1,
SART3, CENPK, HEXA, HNRNPM, SEC14L5, TMEM234, WDTC1, SLC22A10, TUBA1C, ENSG00000236692, ADAMTS14, ZBTB14, CCDC191, ENSG00000251273, GOSR2, ATF5, LINC01697, NOP16, ST6GAL1, AC121764.1, TRMU, TSPAN1, ADAM6, MLLT3, ZC3H14,
ENSG00000267191, EPHB1, PROSER1, ENSG00000234928, BRAP, SLC43A2, DRG1, MIR378D2HG, TAF9B, EPPIN-WFDC6, SERPINA12, FEN1, BCL9, GREP1, AL392046.1, COG7, ENSG00000276680, F2RL2, MFSD11, RPL23P3, MON1B, ENSG00000236860, MTLN, ORC6, PCGF2,
NRXN2, ENSG00000234350, PET117, ENSG00000260992, SREBF2, LTBP4, LOC105379327, ENSG00000280671, AC025822.2, PSMB6, ENSG00000225511, THNSL1, SELENOK, ENSG00000283367, SON, ACSM3, ARHGAP21, BAIAP2, MYF5, ENSG00000182057, RFC2, TLK2, LINC02114, AC131235.3, BTBD2,
ARID3A, SPOCK3, ZMYM3, Z98752.4, EIF3J-DT, ENSG00000257894, RNU6-999P, CENPL, RNF41, CARD8, NUDT9, ARHGDIA, ENSG00000213926, AC105020.6, CDYL-AS1, RAPGEF4, NENF, TECR, MIR4482, SLC39A3, SLC8A3, GCAWKR, KPNA3, HSPE1-MOB4, ENSG00000228225,
C5orf46, BPHL, ENSG00000267475, ENSG00000269243, ENSG00000232528, FLJ33534, PPP1R16B, MTERF1, FBXL5, MRPL27, RAG1, RNU6-413P, SLC17A5, RNF130, TMEM178B, MARCKSL1, AC020978.4, ENSG00000225259, ENSG00000232882, NBEAL1, ATP13A4, ENSG00000228043, AXIN2, MIR3912, HMGB3P26,
DAB1-AS1, AL354861.2, TCEA3, NAGS, NUDT22, THBS4, ENSG00000237352, DNAH17, AC112176.1, ENSG00000234509, PTPRA, CCDC171, MFGE8, ENSG00000215486, ZNF585B, HIVEP2, ZKSCAN8, MKRN1, ENSG00000257390, DDX17, MT-RNR1, LRRC20, TOR4A, ILRUN, PIK3C2A,
AC020765.2, IGFBP3, ARIH1, MCF2L2, MISFA, CCDC25, RNA5SP64, CYB561, MAP4K1, LZTR1, AL512288.1, RPSAP54, ENSG00000251131, ENSG00000279054, TTC39C-AS1, ZCCHC7, GBA1LP, RDH10, TSPOAP1, MRPL39, FAM86EP, EPHA2, ENSG00000251298, NOL8, ENSG00000250190,
AC139720.2, APPL1, LINC00615, UPF3B, MARCHF6-DT, AL645608.1, SLITRK6, ATXN3, ENSG00000269054, ARL10, ENSG00000223890, SGO2, PLEKHM1, ACVR1, ST8SIA6-AS1, ARHGEF11, RPS5P5, RAB3A, PFKM, RNA5SP155, AC124067.4, WARS1, RNA5SP89, CERS5, AANAT,
MST1L, SRSF6, GCLC, CDCA7P1, VCAM1, CANX, RTL8C, ATP5PD, CDH5, RNY4P20, FLCN, TBC1D13, ENSG00000271048, RAB33B-AS1, ZFAND3-DT, ZNF662, ROCK1P1, AC022113.1, BMI1P1, RNA5SP146, RBM15, DENND10, RNU1-58P, SNORA16A, EGLN3,
AL391422.3, ACADVL, ENSG00000279431, ACP2, ENSG00000225979, SALL3, THADA, RNU5E-6P, CST7, INSM2, RTCB, TFCP2, ENSG00000282870, LRRC3, PIGG, ENSG00000258569, CCDC85B, MSL1, RAP2A, TBCD, ENSG00000223513, TSPAN18, ENSG00000258568, ABCD3, ZNF487,
ENSG00000254002, MAP1A, RNU7-133P, RPS4XP12, TLE2, LEPROTL1, AL135924.2, STAT2, ZNF580, SCYL1, AC012615.1, AC106858.1, RPL17P5, AFAP1, NFKB2, MYEF2, SPTLC1P4, DYRK3, TDP2, PFN4, SLC12A3, NEK4, ANKRD28, MUTYH, DNAJC28,
MTCL1, AL162171.1, HNRNPA2B1, DGAT1, SLC25A15, NBN, RHOH, NDC1, LRRC17, MAPKBP1, FEM1C, SNX5, EME2, NABP1, BPIFB4, SH3BP4, RMI2, ENSG00000262660, CALD1, ORMDL2, OAF, ENSG00000258959, RUFY3, ENSG00000234281, PLOD1,
FMO1, SARAF, DUT, ZNF786, RANBP10, ENSG00000282988, PDE6C, RPL21P2, RFC5, TMED5, ENSG00000232809, DNAJC25-GNG10, LINC02915, TMPRSS13, TMED2, PAPSS2, ENSG00000255236, PCOLCE2, STON2, AC108752.1, SAR1A, GLI2, TRPS1, ENSG00000279859, LOC112268410,
NDUFA10, PDPR, HCFC1R1, USP34, AL583803.1, MAP3K1, YTHDF2, ENSG00000229862, ANKRD10, AL450468.2, RPS6P23, TBCK, ZNF24, NORAD, TERT, FSTL5-AS1, DNAJC2, ENSG00000227710, AL158042.1, FBXO25, MAST4, MIR3621, SALL1, ENSG00000227163, DOP1A,
ZHX1-C8orf76, ATAD3A, ENSG00000279209, DLX3, BLTP2, ENSG00000233396, AL356055.1, KRT18, SPATA7, ENSG00000253072, ENSG00000231758, ST20-MTHFS, AC053513.2, AC090398.1, STX4, CENPX, DDX39A, RNA5SP303, PLCD4, AL359878.1, SMYD4, RNU6-509P, AC005920.1, RNU6-94P, FAM3B,
TYR, SMG1P3, PALB2, SUCO, CRPPA, APAF1, TDP1, TRPS1-AS1, IFT38, GLMP, ZNF584, CLN6, AKR1B1, OR4D7P, LOC100288637, ATXN2, FOSL2-AS1, AC079305.1, CYTH3, AC092720.1, PRRT3-AS1, VSIR, ENSG00000204060, H3-3B, CMC1,
EML2, TMEM59, AC121338.2, ANTXR2, RAB4B, RAB42, VDR, HOTAIR, SEL1L, DHX29, TACSTD2, HNRNPL, DLX1, NLRP1, PHF19, FRMPD2, MFSD12, ELOB, PSMD13, ECE1, THUMPD2, LINC02985, ENSG00000271318, NRF1, ENSG00000250728,
ARID4A, ZNF605, PPP2CA, ENSG00000280571, MED23, CLIC2, ELP3, FAM174B, ZNF503, HOMER3, HCG9, AL139099.4, NDUFAF7, ZDHHC24, PFKFB4, RNU6-153P, GTF3C2-AS2, BNIP3L, CD79A, AC069213.1, PTGES3, PIDD1, KMT2E, PTOV1, ARRB1,
LIN54, SPATA6, ENSG00000279135, MRPL53, GPR153, ENSG00000179141, IL1R2, LOC124900360, ZNF322, AC019080.5, MED13, PLEKHH3, PXN-AS1, ENSG00000225046, KIAA2013, THRSP, CCDC112, KCNK10, MIR193A, LINC02846, ENSG00000257800, VESTAR, TBC1D14, SLC7A7, RNU6-1079P,
AFAP1L1, WDR46, NDE1, DNAI4, ZC3HC1, ENSG00000267001, SNORD45C, SCGB3A2, ENSG00000256594, AL023803.3, AHI1, ZNF252P, HIPK1, ENSG00000257389, POLR3H, ENSG00000270861, MIR124-3, IMPA1, DIAPH1-AS1, PTGES, AL118505.1, LINC02107, KISS1, ACY3, TAFA2,
FAM227B, ELMOD3, GKAP1, LOC100506474, AP003119.3, RPL36, TRAJ47, ACTA2-AS1, AC099343.2, USP36, WDR47, ENSG00000282836, LRRC69, PGBD5, DAB2IP, SH3GLB1, EOLA2-DT, NAV3, PTPRR, PRG4, ASS1, PRRX1, LINC00836, RNU1-155P, EPAS1,
MECP2, ENSG00000263829, ENSG00000235013, ANKHD1, EBLN3P, ENSG00000250441, DDX19A, DIS3L2, HOXC10, RAPGEF2, ITFG2, ITIH4, ZNF337, ENSG00000278083, IDH1, AGTRAP, ZNF652-AS1, USP33, NEK1, LIPA, HCG18, ENSG00000255110, ENSG00000225746, CISD3, SEPTIN5,
ILRUN-AS1, GLTP, ACAD9, ATP6V1H, PNCK, OLFM2, BICDL2, ENSG00000213297, RSF1, EFHD2, NDUFB3, ENSG00000268173, NEIL2, ENSG00000239944, NAA80, ENSG00000277670, ENSG00000205449, STOM, AL512306.3, RNU6-197P, MIR4435-2HG, RPS18P10, ARFGAP2, NECAB3, RPSA,
SFI1, SH3PXD2A, P3H4, LPCAT4, CDK2AP1, AC128707.1, LIN28B-AS1, TMEM263, STAG1-DT, KAT6B, PIAS3, ENSG00000254051, ENSG00000276073, RAD9A, DEFB122, SERTAD1, ENSG00000271380, OSR1, MAP3K19, FDPS, CUL7, MIR3157, TDRKH, FSD2, ENSG00000259137,
PFDN4, MOSPD3, TMEM184A, TTC6, MIR6745, PRPF3, SLC29A3, MYL12-AS1, CLIC3, MKNK1, EEF1A1P24, ENSG00000255966, GLRX5, NXF1, MARS2, DLST, DPP4, GNAQ, SLC44A1, ENSG00000232675, MYO5C, ALLC, IGDCC4, ANAPC13, SIDT1,
RNU4-49P, ENSG00000282889, FGF12-AS1, AGAP2, RNU6-9, SPRED3, CS, HYMAI, AC100793.2, EN2-DT, MRM3, AC090578.2, C8orf88, PPP6C, ENSG00000256950, LOXHD1, ENSG00000244573, CDNF, AC091212.1, FLI1, DDX55, IMP3P2, METTL22, LINC01192, SCIN,
PUS10, BDP1, ENSG00000274922, STK40, PRRG2, DCUN1D2, SPICP3, RBM15-AS1, ENSG00000260488, DPH6, IDE, ENSG00000233349, LPP, NDUFS8, AC016773.1, ENSG00000276538, B3GALNT1, AC026770.1, RGMB, TMCO6, DEPDC1, SNTN, ACYP2, C6orf132, UQCRFS1-DT,
PPP1R1C, ZNF304, RNF115, OVCH1, RMP64, ENSG00000270252, XPA, AC005614.1, INSR, CDYL, KALRN, AKR1B15, RANBP2, SNHG1, FASTKD4, RNA5SP234, RNU6-659P, PTK2B, MOV10, GXYLT2, MRPL22, PSMD9, GFPT1, SPAG7, ENSG00000230204,
ZNF843, SCHIP1, LINC00665, PPP5D1P, PNRC1, BEST3, RAB1A, SH3GL1, MYOM3, PDXK, RPH3A, DEDD2, COQ8B, MRPS18B, PRDM6-AS1, ARTN, RPL13A, AF123462.1, GLDC, SLC7A2, MTDH, HCG20, CHTOP, SDAD1P1, PARP10,
PTRHD1, TRIM10, ENSG00000272692, MPPED2, ZNF79, LRRC2-AS1, REEP6, ARPC5L, COASY, MBD1, DHRS7, TRIM37, ANKRA2, NOL12, ENSG00000230372, ENSG00000224263, OR4D1, RTN4IP1P1, MCRIP2, AC116351.2, TSKU-AS1, ABHD8, GSTO1, ZKSCAN3, CRIM1-DT,
ENSG00000229384, MIR4479, STK25, MTHFD1L, MIR4659A, SDE2, ENSG00000235501, KCNC3, ENSG00000262703, AC026333.3, A2M-AS1, RAD1, ENSG00000233854, XKR6, FAM120AOS, AC133961.1, SELE, BARD1, ZFYVE1, NOP58, MIR1915HG, C21orf58, NDUFS5P2, ESR2, AC093766.1,
YBX1, NRG4, HHATL, CTHRC1, DDX5, SVIP, TUBE1, ERBB3, BHLHE41, ATP5PDP3, LOC101928401, FRG1CP, PDF, COL3A1, CRTC3, ENSG00000219149, INTS7, LRATD2, ENSG00000259208, SORBS1, AC245088.2, SDHAF3, ZNF385D, FKBP3, ALDH9A1,
CHCHD1, ATN1, ENSG00000264150, GPR137C, GSK3B-DT, ZNF529-AS1, MBL1P, H2BC3, MFF-DT, ZNF660, AC122719.2, EMID1, SLC26A2, SCGB1D2, SCAF11, LOC124900434, ENSG00000232104, MAP4K4, GHR, TBC1D2B, HSD17B3, ELP4, ENSG00000223473, SELPLG, HEMGN,
DUSP23, RNU5B-4P, NEURL3, ZNF346, CWF19L2, ISM1, LGALS8, RBM33-DT, RECQL, GADD45B, MIR3681HG, AL136131.3, DGCR6L, DPH6-DT, RNU6-313P, CNRIP1, SDC3, SNAP25-AS1, IGKV1D-43, NSA2, LINC02281, RBIS, TIPE3, SYNRG, ENSG00000260451,
ADAMTSL1, RNU6-28P, ENSG00000281126, ENSG00000258677, GPRIN2, ZPLD2P, KLHL11, MIR200C, GLYATL1, IDH2, RNU6-1152P, LYNX1, AKNAD1, THAP5, MYL6B, AC015726.2, LATS2, SDC1, ENSG00000270917, RAI1-AS1, ENSG00000272502, TNIP2, TTC9-DT, ENSG00000179362, RNF7,
GATC, HIVEP3, FCHO2, WDR70, BCL2, SLC22A4, PREX2, CHURC1, GGA3, DCT, AL355472.2, GM2A, DPP10, AP001160.2, ZC3H15, CRBN, AC023908.1, UBAP2, ENSG00000272980, ENSG00000226212, CNOT12, PIGZ, MYO1B-AS1, MIR7977, SPAG16,
SLC37A2, AL138885.2, HERC1, LOC105371143, SYNE4, RAD23B, NSD1, TTC41P, PMS2, RPEP5, SNHG19, MSC-AS1, ENSG00000257808, ENSG00000248911, ENSG00000272888, AL645608.7, GSDMD, SPPL3, HAPSTR1, RNU1-146P, DNAJB12, CT75, PHF20, PTP4A1, ENSG00000250956,
ENSG00000251569, HERPUD2, CCNI, AC025287.2, DBNDD1, RNF103-CHMP3, GABARAP, E2F6, CHMP2A, ZNF133, GID4, COLCA1, LFNG, MAB21L3, FLVCR2-AS1, LOC102723305, FBXO27, AC008738.1, CNOT9, MIR4669, SAP18, R3HDM2, NKAIN1, LINC01671, PNP,
ENSG00000223479, C22orf39, HNRNPU, CHGA, CYP1D1P, TH, ZBTB25, PSMA3-AS1, ENSG00000277174, ULK4, DUOX1, VANGL1, CD109-AS1, ENSG00000215296, SMAD2, ENSG00000230611, ENSG00000260265, UBLCP1, AL450442.1, TOM1L1, ENSG00000244653, TMEM128, RAB5IF, RBCK1, ARAF,
UBC, TLN2, ENSG00000245662, ENSG00000264589, ENSG00000273596, SLC35D1, MTFR1L, ENSG00000248880, PDS5B, ADPGK-AS1, MIR4449, NXPH3, AC010735.2, PEX14, DTYMK, LINC02983, SERINC4, ERCC6, SENP6, SLC26A11, ENSG00000227063, MIS18BP1, PCBP3, RNU1-132P, ENSG00000271482,
ENSG00000226510, VCPKMT, TYW3, TTC17, GARS1, CDC42, MMP8, AC010326.3, ENSG00000277035, ENSG00000273270, MTMR7, PLA2G6, ENSG00000245694, AC006213.2, AP002433.1, HLCS-AS1, CCDC69, TTL, EFR3A, NUP88, ENSG00000197912, ST3GAL1, CAPN8, ENSG00000214433, ELL3,
NSMCE1, THNSL2, MTBP, MAPK8, RNU6-993P, DDX47, NOM1, GUCY1A2, MIR9-1HG, ARHGAP17, TRAJ23, NOB1, OSCP1, SEMA4C, BTAF1, TACC2, ENSG00000257327, ENSG00000271370, MAP2K4, NOL6, RELL1, ARL13B, ILKAP, AC006206.1, BARX1,
TACC1, HSPA8, RHPN1, SEMA3C, VEGFB, ART3, CHN2, CALM1, AL157392.3, HLTF-AS1, RN7SKP235, ENSG00000214904, ENSG00000266844, KCTD15, GART, LTV1, DNAJC13, ENSG00000156273, TIMM23B, FAM90A1, RAB8B, LNPEP, AP2A2, ENSG00000224129, NUP50,
ENSG00000270419, TNIK, DDIT3, MIER1, MSL2, RABGGTA, IK, ENSG00000176933, MIR548AL, ENSG00000279212, C10orf95-AS1, SLC60A1, LINC02099, ZMYND8, ENSG00000283143, LMNB1, CRAMP1, JOSD2, WWOX, NUP93-DT, ATF6-DT, MEX3B, TBL3, ENSG00000228118, ST13P9,
RAB5A, CFAP74, PYGB, ENSG00000267280, SNRNP35, GOT2P6, ATG4A, CNPPD1, TBC1D9, PLSCR4, LARS1, GOT2P3, DAP, CRY2, MPDU1, LOC101929470, SLC39A11, POSTN, PGAM1, EPN1, NBAS, DRC4, ATP5MF, MYPOP, ENSG00000226059,
AL157871.2, ENSG00000226036, EMC1-AS1, MID1IP1, CRTC1, VPS37A, AL020996.1, AL445288.1, CIC, KAT14, GPR160, ENSG00000260420, C8orf44, B3GALT6, BCAT2, CC2D2A, ATAD1, ENSG00000227141, RNU6-1086P, EIF2AK3-AS1, KCNJ2, NF1, ENSG00000249183, PCBP1-AS1, LOC647132,
EXOC6B, ISYNA1, GCM1, PIGP, RNASEK, ENSG00000279786, PEDS1, HAP1, CCDC18, AP2A1, NR1H5P, HEXIM2, ATG4B, UBE2C, MRPL55, MKLN1, NAT10, RHOQ, NCLN, TPPP, AKAP6, RACGAP1, ZNF687-AS1, ENSG00000228323, RNU7-119P,
ICAM5, ENSG00000248763, NAMPT, CFAP206, ENSG00000223478, POLR1B, HNRNPLL, RELB, SRRM1, MYH10, LOC124900275, RPL21P6, ICMT-DT, ZNHIT3, TMEM208, ENSG00000205682, MRPL24, ARHGAP26, CYP2J2, ITCH, ZNRF3, TOMM40, TRIM47, RILPL1, PRKCD,
COX6CP7, IGFL4, AL356489.2, ENSG00000259685, MTNAP1, METTL25, C19orf44, ENSG00000200312, AL023693.1, CREB5, AC010132.4, IGHV3-48, MTHFD2L, SNX15, CTSO, LOC101929698, KIAA1958, RELT, ENSG00000234863, USP45, SEC22A, EIF2AK3, ANP32D, MIR1225, ENSG00000234283,
ENSG00000263050, PDXP-DT, ICMT, TUT1, THUMPD3, MIR149, YPEL1, DEFB115, APBB1, LAMTOR1, AL596087.3, QTMAN-AS1, LOC124900184, FBLN7, CYTH2, AC246785.3, AC093249.2, LOC101926964, MYO15A, MAP7D3, CD3D, ZNF561-AS1, RRM2B, DPY19L2P2, ZUP1,
SRRM2, HSPE1, OXSR1, ENSG00000281167, MIR3913-1, CHURC1-FNTB, AC103591.3, GALE, DIS3, FAM50A, ECSIT, SMARCD2, SPECC1, WDR13, GALNT18, MSTO1, RNU6-797P, AC092070.3, SLC7A5, NCDN, KTN1, GARIN1B, NTMT1, SSU72, UBE2V1P16,
MCEE, RUFY4, NAALADL2, SLC39A1, UBD, LOC105369908, FAM111A, HLA-B, MIR3938, SNORD48, SNORD58A, ZBED8, BCKDHB, PRSS30P, CTSBP1, CWF19L1, BCYRN1, ENSG00000266891, ENSG00000253834, WDR17, ENSG00000254699, ALPK2, LOC107984948, GALNT11, SPSB1

Factor: ARNT (aryl hydrocarbon receptor nuclear translocator)
